fibrodysplasia ossificans progressiva
Homo sapiens, DISEASES (Jensen lab), knowledge channel; confidence from 1 to 5

A connective tissue disease that is characterized by progressive ossification of skeletal muscle, fascia, tendons, and ligaments and has material basis in heterozygous mutation in the ACVR1 gene.

Identifier: DOID:13374
Synonyms: ACVR1-RELATED CONDITION; FOP; myositis ossificans progressiva; progressive myositis ossificans; progressive ossifying myositis; stone man syndrome
Parent terms: is a autosomal dominant disease; is a connective tissue disease

Genes annotated directly (1):
- ACVR1 (activin A receptor type 1): confidence 5, MedlinePlus
